# temperature-gated cation channel activity

Organism: Rattus norvegicus
Source: Gene Ontology annotations
Aspect: molecular function
Evidence codes: IDA direct assay; IEA electronic annotation; ISO sequence orthology; ISS sequence or structural similarity

Enables the transmembrane transfer of a cation by a channel that opens in response to a temperature stimulus (e.g. exposure to a temperature range different than the optimal temperature for that organism).

Genes annotated directly (2):
- Kcnk4 (potassium two pore domain channel subfamily K member 4): enables, IDA PMID:15677687
- Trpa1 (transient receptor potential cation channel, subfamily A, member 1): enables, ISS; IEA; ISO

Identifier: GO:0097604
Synonyms: temperature gated cation channel activity; temperature-activated cation channel activity; temperature-dependent cation channel activity
Parent terms: is a monoatomic cation channel activity; is a temperature-gated ion channel activity
